Organism: Rattus norvegicus
Source: Rat Genome Database disease ontology annotations
Evidence codes: ISO sequence orthology

Genes annotated directly (1):
- Gigyf2 (GRB10 interacting GYF protein 2): ISO from CTD; ISO from OMIM; ISO from ClinVar PMID:18358451

Disease: Parkinson's Disease 11
Identifier: DOID:9007737
Synonyms: GIGYF2-RELATED CONDITION; PARK11; Parkinson Disease 11
Parent terms: is a Parkinson's disease
